# Liver Diseases [unspecific]

Organism: Homo sapiens
Source: miEAA, HMDD precursor

microRNAs (28):
hsa-let-7f-5p hsa-mir-122 hsa-mir-125a hsa-mir-146a hsa-mir-146b hsa-mir-152 hsa-mir-15a hsa-mir-17 hsa-mir-183 hsa-mir-185 hsa-mir-192 hsa-mir-200a hsa-mir-200b hsa-mir-200c hsa-mir-20a hsa-mir-21 hsa-mir-212 hsa-mir-214 hsa-mir-223 hsa-mir-27a hsa-mir-29a hsa-mir-29b-1 hsa-mir-29b-2 hsa-mir-340 hsa-mir-34a
hsa-mir-370 hsa-mir-378a hsa-mir-942
